# Narcolepsy

Organism: Homo sapiens
Source: miEAA, HMDD precursor

microRNAs (2):
- hsa-mir-155
- hsa-mir-130a
